Organism: Homo sapiens
Source: Harmonizome dataset PFOCR Pathway Figure Associations 2024
Set type: pathway
Association: protein-pathway associations extracted from figures in published literature
Measurement: association by literature curation

Genes (10):
CDC20, CDK1, RCC1, DCTN2, RAN, CSE1L, CS, APC, NUMA1, TPX2

Set: PMC3057977__F3
Comparison of Expression Profiles in Ovarian Epithelium In Vivo and Ovarian Cancer Identifies Novel Candidate Genes Involved in Disease Pathogenesis (Pathway Figure Optical Character Recognition, )
Study: PMC3057977
Link: https://pfocr.wikipathways.org/figures/PMC3057977__F3.html
